offering
Homo sapiens, Harmonizome dataset GeneRIF Biological Term Annotations

Set type: biological term
Association: gene-biological term associations from literature-supported statements describing functions of genes
Measurement: association by literature curation

Genes (27):
BID, AFP, CCR7, CREB1, CASP8, HTR2A, CASR, RUNX3, MIR27A, TLR5, MIR130A, APP, MTOR, CHUK, PKP2, AKT1, BCL2, TP53, HTR6, RHEB, F9, RPS6KB1, CD44, TUBB3, FLG2,
NEWENTRY, CD1D
